camera-type eye development
Gallus gallus, Gene Ontology annotations

The process whose specific outcome is the progression of the camera-type eye over time, from its formation to the mature structure. The camera-type eye is an organ of sight that receives light through an aperture and focuses it through a lens, projecting it on a photoreceptor field.

Identifier: GO:0043010
Parent terms: is a eye development
Child terms with annotated genes: lens development in camera-type eye (27); trabecular meshwork development (1); embryonic camera-type eye development (13); camera-type eye morphogenesis (40); retina development in camera-type eye (52); eyelid development in camera-type eye (6); cornea development in camera-type eye (8); hyaloid vascular plexus regression (4)
Aspect: biological process
Evidence codes: IBA biological aspect of ancestor; IEA electronic annotation

Genes annotated directly: involved in, IBA (4):
LAMA1 NEUROD4 LAMA4 CEP290

Genes annotated directly: involved in, IEA (9):
A0A8V0Z537, CACNA1C, CHD7, CRYBA4, EFEMP1, FBN1, FBN2, PAX6, STRA6

Further genes annotated to more specific terms (89):
TDRD7, BFSP1, EPHA2, TMOD1, PRICKLE1, WNT7B, TWIST1, FOXN4, PHACTR4, ZHX2, PRPH2, IFT122, CLDN19, PROX1, DLL1, A0A8V0XY91, SOX12, WNT2B, WNT3A, A0A8V0XVE9, RORB, SHH, CRB1, BMPR2, CNGA3,
MED1, TBX2, FABP7, OPN4, CRYBB2, CRYGN, BCL2, LHX1, NHS, ATOH7, PDGFRB, NF2, SAMD7, LOC107054425, PROM1, ALDH1A3, LRP5, CYP1B1, COL4A1, TH, SAXO6, CRB2, TSPAN12, SOX11, TGFB2,
FGF2, INHBA, DSCAML1, CRYBA2, SDK2, CRYBG3, MEGF11, LOC121107692, WNT9A, ANGPTL7, INS, A0A8V0XXN4, ACTL6A, NEUROD1, DCX, PTF1A, OPN5, DSCAM, GPM6A, ACHE, BSG, HDAC1, CRYBB1, SDK1, HIPK2,
CRYAA, TBC1D32, DRD2, ATF4, KDM2B, CRYBB3, CRYBA1, SIX3, FZD4, SMARCA4, SLC1A1, CASP6, A0A8V0YC42, THY1
